microRNA set: AC020915.4
Species: Homo sapiens
Database: miEAA, NPInter mature

microRNAs (1):
hsa-miR-106a-3p
